Seckel syndrome 9
Rattus norvegicus, Alliance of Genome Resources disease annotations

A Seckel syndrome that has material basis in homozygous mutation in the TRAIP gene on chromosome 3p21.

Identifier: DOID:0070005
Synonyms: SCKL9
Parent terms: is a Seckel syndrome
Evidence codes: IEA electronic annotation

Associated genes (1):
- Traip (TRAF-interacting protein): implicated via orthology, IEA based on TRAIP (Hsa), nopo (Dme)
